mir195
Homo sapiens, Harmonizome dataset GeneRIF Biological Term Annotations

Set type: biological term
Association: gene-biological term associations from literature-supported statements describing functions of genes
Measurement: association by literature curation

Genes (26):
- CX3CL1 (C-X3-C motif chemokine ligand 1)
- WEE1 (WEE1 G2 checkpoint kinase)
- ACVR2A (activin A receptor type 2A)
- MIR122 (microRNA 122)
- MYB (MYB proto-oncogene, transcription factor)
- MIR483 (microRNA 483)
- EGFR (epidermal growth factor receptor)
- MIR155 (microRNA 155)
- MIR195 (microRNA 195)
- IGF1R (insulin like growth factor 1 receptor)
- ZNF367 (zinc finger protein 367)
- CCND1 (cyclin D1)
- MIR451A (microRNA 451a)
- SIRT1 (sirtuin 1)
- NCOA3 (nuclear receptor coactivator 3)
- MIR378A (microRNA 378a)
- MIR497 (microRNA 497)
- BACE1 (beta-secretase 1)
- HDGF (heparin binding growth factor)
- CDK4 (cyclin dependent kinase 4)
- APP (amyloid beta precursor protein)
- ARL2 (ARF like GTPase 2)
- RAF1 (Raf-1 proto-oncogene, serine/threonine kinase)
- CDC42 (cell division cycle 42)
- BCL2L2 (BCL2 like 2)
- CCNE1 (cyclin E1)
